Organism: Dictyostelium discoideum
Source: Gene Ontology annotations
Aspect: molecular function
Evidence codes: IBA biological aspect of ancestor

Genes annotated directly (1):
- DDB_G0269602 (hypothetical protein): enables, IBA

GO term: 3'-phosphoadenosine 5'-phosphosulfate transmembrane transporter activity
Enables the transfer of 3'-phosphoadenosine 5'-phosphosulfate, a naturally occurring mixed anhydride synthesized from adenosine 5'-phosphosulfate, from one side of a membrane to the other.
Identifier: GO:0046964
Synonyms: 3'-phosphoadenosine 5'-phosphosulphate transporter activity; adenosine 3'-phosphate 5'-phosphosulfate transmembrane transporter activity; PAPS transporter activity
Parent terms: is a adenine nucleotide transmembrane transporter activity; is a purine ribonucleotide transmembrane transporter activity; is a sulfur compound transmembrane transporter activity
